calcium export from the mitochondrion
Macaca mulatta, Gene Ontology annotations

A process in which a calcium ion (Ca2+) is transported out of the mitochondrial matrix, and into the cytosol.

Identifier: GO:0099093
Synonyms: calcium ion transmembrane export from mitochondrion; mitochondrial calcium release
Parent terms: is a mitochondrial calcium ion transmembrane transport; is a release of sequestered calcium ion into cytosol
Aspect: biological process
Evidence codes: IBA biological aspect of ancestor; IEA electronic annotation

Genes annotated directly (4):
- TMEM65 (transmembrane protein 65): involved in, IEA
- LETM1 (leucine zipper and EF-hand containing transmembrane protein 1): involved in, IEA
- SLC8B1 (solute carrier family 8 member B1): involved in, IBA; IEA
- GHITM (growth hormone inducible transmembrane protein): involved in, IBA; IEA
